Set: Macular holes
Species: Homo sapiens
Database: Enrichr library Jensen DISEASES
Set type: genes associated with a disease
Resource: http://diseases.jensenlab.org/

Genes (10):
- KCNMA1 (potassium calcium-activated channel subfamily M alpha 1)
- MIR639 (microRNA 639)
- ALOX5AP (arachidonate 5-lipoxygenase activating protein)
- LHFPL5 (LHFPL tetraspan subfamily member 5)
- HSA-MIR-374A-3P
- ZNF670 (zinc finger protein 670)
- RLBP1 (retinaldehyde binding protein 1)
- RS1 (retinoschisin 1)
- TGFB2 (transforming growth factor beta 2)
- SPTBN5 (spectrin beta, non-erythrocytic 5)
